Organism: Danio rerio
Source: Gene Ontology annotations
Aspect: molecular function
Evidence codes: IBA biological aspect of ancestor; IEA electronic annotation

Genes annotated directly: enables, IEA (5):
- hmgn1a (high mobility group nucleosome binding domain 1a)
- hmgn1b (high mobility group nucleosome binding domain 1b)
- hmgn3
- hmgn6 (high mobility group nucleosome binding domain 6)
- hmgn7

Genes annotated directly: enables, IBA (5):
zgc:110216, h1l1, si:ch73-368j24.11, si:ch73-368j24.12, si:dkey-23a13.17

GO term: nucleosomal DNA binding
Binding to the DNA portion of a nucleosome.
Identifier: GO:0031492
Parent terms: is a chromatin DNA binding; is a nucleosome binding
